# Atypical Inclusion-Body Disease

Organism: Homo sapiens
Source: DisGeNET, all sources
Class: Disease or Syndrome

Score 0.3 or more (17):
CHD2, ATN1, KCNC1, NEU1, SERPINI1, PRNP, TSC1, EPM2A, GOSR2, CERS1, AFG3L2, SACS, CLN6, PRDM8, TBC1D24, LMNB2, NHLRC1

UMLS: C0751776
